Term: adrenal gland (part 1 of 3)
Species: Sus scrofa
Database: TISSUES (Jensen lab), experiments channel; confidence from 1 to 5
Description: Either of a pair of complex endocrine organs near the anterior medial border of the kidney consisting of a mesodermal cortex that produces glucocorticoid, mineralocorticoid, and androgenic hormones and an ectodermal medulla that produces epinephrine and norepinephrine.
Identifier: BTO:0000047
Parent terms: is a endocrine gland; is a viscus
Aspect: BrendaTissueOBO

Genes annotated directly: confidence 0, Array (3415):
A0A286ZHX0_PIG A0A286ZW56_PIG A0A287AW63_PIG A0A287B5P1_PIG A0A287B8J8_PIG A0A287BDN8_PIG A0A287BGX5_PIG A0A287BHN8_PIG A0A287BQ31_PIG A0A5G2QE41_PIG A0A5G2QG23_PIG A0A5G2QGQ9_PIG A0A5G2QIM0_PIG A0A5G2QKY7_PIG A0A5G2QQM5_PIG A0A5G2QZ01_PIG A0A5G2QZE0_PIG A0A5G2R0J5_PIG A0A5G2R0P8_PIG A0A5G2R693_PIG A0A5G2R6Z1_PIG A0A5G2R9S5_PIG A0A5G2RFA1_PIG A0A5G2RGZ8_PIG A0A5G2RNA6_PIG
A1BG A1CF AAAS AACS AAMDC AASDHPPT ABCA3 ABCA5 ABCA6 ABCA7 ABCB6 ABCC1 ABCC10 ABCC8 ABCD1 ABCG1 ABCG8 ABHD1 ABHD11 ABHD17C ABHD18 ABHD3 ABHD5 ABHD6 ABL1
ABTB1 ACAD10 ACAD9 ACBD6 ACER2 ACKR3 ACOT13 ACOT6 ACOT8 ACOT9 ACOX2 ACOX3 ACP6 ACSF2 ACSM5 ACSS2 ACTG2 ACTR6 ACVR2A ACVRL1 ACYP1 ADAM11 ADAM15 ADAM22 ADAM8
ADAMTS15 ADAMTS19 ADAMTS20 ADAMTS4 ADAMTS5 ADAMTS8 ADAMTSL4 ADAP1 ADAP2 ADAT1 ADAT2 ADCY3 ADCY5 ADCY6 ADGRB2 ADGRB3 ADGRG5 ADGRG6 ADGRL3 ADI1 ADORA1 ADORA2A ADORA3 ADPRH ADPRM
ADPRS ADRA1B ADRA2A ADRA2B ADRB1 ADSS2 AEN AFG1L AFG2B AGAP2 AGAP3 AGTPBP1 AGTRAP AHSG AK1 AK5 AK8 AKAP7 AKIRIN2 AKT1S1 AKT2 ALB ALDH16A1 ALDH1A3 ALDH1L1
ALDH1L2 ALDH4A1 ALDOC ALG12 ALG14 ALG2 ALKBH4 ALKBH8 ALOX5AP ALPK1 AMBP AMBRA1 AMDHD1 AMDHD2 AMELX AMER1 AMIGO2 AMIGO3 AMMECR1 AMOTL2 ANAPC11 ANGEL2 ANGPTL1 ANGPTL7 ANK1
ANK3 ANKH ANKMY2 ANKRD11 ANKRD13B ANKRD22 ANKRD29 ANKRD42 ANKRD49 ANKRD55 ANKRD60 ANKS1A ANKS3 ANKS6 ANKZF1 ANLN ANO9 ANP32E ANTKMT ANXA8 AOC1 AP1AR AP1S1 AP3M2 AP4B1
AP5M1 APBB1 APEX2 APH1B APIP APLF APOA1 APOBEC3B APOE APOO APOOL APPL2 AQP2 ARAP2 AREG ARF3 ARHGAP18 ARHGAP23 ARHGAP30 ARHGAP36 ARHGAP39 ARHGAP45 ARHGAP6 ARHGDIB ARHGEF1
ARHGEF15 ARHGEF16 ARHGEF25 ARHGEF26 ARHGEF40 ARHGEF7 ARID1B ARID3B ARK2C ARL10 ARL4A ARMC7 ARMC8 ARMH4 ARNT2 ARRDC3 ARSB ASAH2 ASAP3 ASB13 ASB15 ASB7 ASB8 ASCL4 ASF1A
ASL ASNS ASNSD1 ASPHD2 ASPN ATAD2 ATAD3A ATCAY ATF5 ATG12 ATG14 ATG16L1 ATG2A ATG4C ATG9B ATL1 ATOH8 ATOSB ATP1A3 ATP4B ATP5ME ATP6V0A4 ATP6V1F ATP8B1 ATP8B2
ATR ATXN2L ATXN7L2 AURKB AXIN2 AZIN2 B3GALNT1 B3GALT1 B3GAT1 B3GLCT B4GALNT1 B4GALNT2 B4GALT2 BACC1 BAG1 BAIAP2 BAIAP2L2 BAP1 BARD1 BBS10 BBS12 BCAM BCAP29 BCAS4 BCAT1
BCCIP BCDIN3D BCL10 BCL3 BCL7B BCL9 BCOR BCORL1 BDKRB2 BEND4 BEST1 BET1 BHLHA9 BICD1 BICD2 BICDL1 BICRA BID BIN3 BIVM BLMH BLNK BLOC1S5 BLTP2 BLTP3B
BLVRA BMP3 BMP5 BNC2 BNIP1 BOK BOLA1 BOLA3 BORCS5 BPHL BPIFA1 BPIFB2 BRINP2 BRMS1L BSPRY BST1 BTBD17 BTBD19 BTNL9 BUD23 BZW2 C11orf1 C11orf80 C12H17orf75 C12orf10
C12orf49 C12orf65 C12orf66 C14H22orf15 C14orf119 C15H2orf69 C15orf39 C16orf58 C17orf80 C19orf12 C19orf54 C1D C1GALT1 C1GALT1C1 C1orf112 C1orf131 C1orf198 C1orf210 C1orf53 C1QL3 C1QTNF7 C1RL C2CD2 C2CD3 C2orf49
C2orf72 C2orf73 C3H2orf42 C3orf18 C3orf67 C4H8orf33 C4orf46 C5AR2 C5H22orf23 C5orf22 C5orf34 C6H19orf33 C6orf62 C7orf50 C8G C8orf34 C9orf131 CA13 CA5B CA9 CABCOCO1 CACNA1I CACNA2D2 CACNB3 CACNG5
CADM3 CADM4 CADPS2 CALCR CALHM2 CALY CAMK1D CAMK2N1 CAMKK1 CAMSAP1 CAP2 CAPN3 CAPRIN1 CAPRIN2 CARD10 CARD19 CARHSP1 CARM1 CARNMT1 CARS2 CASP10 CASP8AP2 CASP9 CASR CASS4
CASZ1 CBLN4 CBX1 CBX8 CC2D1B CC2D2B CCAR2 CCDC102A CCDC107 CCDC12 CCDC120 CCDC137 CCDC14 CCDC15 CCDC22 CCDC24 CCDC28A CCDC33 CCDC42 CCDC59 CCDC60 CCDC61 CCDC66 CCDC69 CCDC74B
CCDC9 CCDC92 CCL17 CCL2 CCL24 CCL4 CCM2 CCN4 CCN5 CCNB2 CCNQ CCNYL1 CCRL2 CCSAP CCT8L2 CD14 CD200 CD200R1 CD22 CD247 CD248 CD274 CD2BP2 CD300LG CD37
CD3E CD3G CD44 CD48 CD59 CD68 CD69 CD72 CD8A CD93 CDC123 CDC25A CDC34 CDC37L1 CDC40 CDCA7 CDCA7L CDCP1 CDH12 CDH16 CDH22 CDH23 CDH6 CDH7 CDIP1
CDK1 CDK11 CDK14 CDK15 CDK3 CDKL1 CDKL2 CDKN1A CDKN2AIP CDKN3 CDON CDPF1 CDR2L CDS1 CDYL CEACAM16 CEBPA CECR2 CELA2 CELF1 CELF4 CELSR3 CENPC CENPP CENPV
CENPW CEP126 CEP131 CEP135 CEP170B CEP20 CEP290 CEP57 CEP70 CEP76 CERT1 CES1 CES3 CFAP20 CFAP36 CFAP58 CFAP65 CFAP70 CFI CFL2 CFP CFTR CGN CGNL1 CGREF1
CHAD CHADL CHCHD10 CHCHD4 CHCHD5 CHD1 CHD1L CHD7 CHDH CHEK1 CHL1 CHMP1A CHMP6 CHPF CHRD CHRDL2 CHRNA7 CHRNB1 CHST12 CIB2 CIBAR1 CIDEA CIDEB CIDEC CIITA
CISD3 CISH CITED4 CKAP2 CKMT1A CLASRP CLCC1 CLCN1 CLCN6 CLDN17 CLDN23 CLDN3 CLDN4 CLDN8 CLEC11A CLEC19A CLEC2B CLEC7A CLIP2 CLIP3 CLIP4 CLK3 CLMB CLMP CLN5
CLPTM1L CMAH CMSS1 CMTR2 CNDP2 CNIH3 CNKSR2 CNKSR3 CNOT10 CNOT6 CNP CNPY2 CNPY3 CNST CNTFR CNTN5 CNTN6 COASY COG2 COIL COL13A1 COL15A1 COL21A1 COL4A1 COL4A2
COL4A6 COL6A5 COL8A2 COL9A2 COLEC10 COLGALT2 COMMD2 COMMD3 COMMD8 COMTD1 COP1 COPS9 CORO1A CORO6 COX10 COX18 CPEB1 CPSF2 CPSF4 CPT2 CPXM1 CRACD CRACR2A CREB3L4 CRELD1
CRISPLD1 CRLS1 CRNN CROT CRPPA CRTAC1 CRTAP CRTC2 CRTC3 CRYBB3 CRYBG1 CRYGN CRYL1 CRYZ CSF2 CSF3 CSK CSNK1G2 CSPG4 CSRNP3 CSTF2 CTCFL CTDP1 CTF1 CTNNA2
CTNNBIP1 CTNNBL1 CTNND2 CTRB2 CTRL CTSL CTTNBP2 CUL4B CUL5 CUTC CUX1 CXCL11 CXXC1 CXXC5 CYB561D1 CYB5D2 CYB5R1 CYB5R3 CYBC1 CYP2B6B CYP2C293 CYP2D6 CYP2J34 CYP2U1 CYP2W1
CYP39A1 CYP4A24 CYRIB CYSRT1 CYTIP DAB2IP DALRD3 DAP3 DARS2 DAZAP1 DBNDD1 DBNL DBP DCAF10 DCAF13 DCBLD1 DCHS1 DCLK2 DCLRE1A DCLRE1B DCPS DCTN3 DCTN6 DCX DDAH1
DDIT4L DDRGK1 DDX20 DDX23 DDX4 DDX51 DDX55 DDX56 DDX60 DEF6 DENND2A DENND2B DENND2C DENND2D DENND4B DENND5B DENR DFFA DFFB DGAT1 DGKA DGKD DHCR7 DHODH DHRS1
DHX29 DHX30 DHX36 DHX40 DHX58 DHX8 DIAPH3 DIO2 DIPK1A DIPK1B DIPK2A DIPK2B DIS3 DIS3L DIS3L2 DISP2 DISP3 DLEU7 DLG2 DLK2 DLL1 DLL4 DMRTA2 DMRTB1 DNAAF5
DNAAF8 DNAH10 DNAH12 DNAH9 DNAJB14 DNAJC17 DNAJC2 DNAJC6 DNAJC9 DNAL1 DNER DNHD1 DNMT3B DNPEP DNTTIP1 DOCK10 DOCK3 DOCK4 DOK5 DOK7 DOLK DOLPP1 DPEP1 DPF1 DPF2
DPF3 DPH6 DPM2 DPP3 DPY19L4 DRAXIN DRD2 DSCAM DSG1 DSP DSTYK DTL DTNBP1 DTX1 DTX3 DTX3L DTX4 DUOX1 DUS1L DUSP13B DUSP15 DUSP19 DUSP2 DUSP28 DVL1
DYM DYNC1I1 DYNC1I2 DYNC2I1 DYNLT3 DYRK2 DYRK3 DZIP1 DZIP3 E2F3 E2F5 E2F6 E4F1 EAF2 EBF2 EBNA1BP2 ECD ECHDC3 EDA EDAR EDARADD EDDM3B EDEM2 EED EEF2K
EEF2KMT EEIG2 EFEMP1 EFNA5 EFR3B EFS EGFL7 EGFLAM EGLN2 EGLN3 EGR2 EGR3 EHF EID1 EIF2AK1 EIF2AK3 EIF2B2 EIF2B3 EIF2D EIF3M EIF4E2 EIF4ENIF1 ELAC1 ELAPOR1 ELAPOR2
ELAVL3 ELF4 ELL2 ELMOD1 ELMOD2 ELMOD3 ELOVL1 EMC9 EMID1 EMILIN1 EMILIN3 EML2 EML3 EMX2 ENGASE ENHO ENO4 ENTREP1 ENTREP2 ENTREP3 EPB41L3 EPHA2 EPHA8 EPHB2 EPHB3
EPHB4 ERCC4 ERCC6 ERFE ERI2 ERICH1 ERICH3 ERMARD ESAM ESCO1 ESCO2-2 ESPNL ESRRG ETHE1 EVI2B EVI5 EVI5L EXD2 EXD3 EXO5 EXOC3L1 EXOC6 EXOG EXOSC2 EXOSC3
EXPH5 EYA2 EZH1 F10 F12 F1RF63_PIG F1RI37_PIG F1RWE6_PIG F1RXJ3_PIG F1RYH2_PIG F1S1H9_PIG F1S1S3_PIG F1S6W1_PIG F1S7L1_PIG F1S975_PIG F1SF13_PIG F1SUX2_PIG F2RL2 FA2H FAIM FAM117A FAM117B FAM131C FAM149A FAM149B1
FAM170B FAM177B FAM178B FAM180A FAM185A FAM193A FAM20C FAM217B FAM221B FAM222B FAM234A FAM234B FAM3B FAM43A FAM53C FAM76B FAM78A FAM78B FAM81A FANCD2 FANCG FAP FAR2 FASTKD2 FASTKD3
FASTKD4 FBLN2 FBXL18 FBXL6 FBXO17 FBXO22 FBXO25 FBXO39 FBXO4 FBXO40 FBXW8 FCGBP FCRLA FCSK FDXACB1 FECH FEM1C FFAR4 FGD3 FGD5 FGF12 FGF2 FGF8 FGFR3 FGG
FGR FHDC1 FHIP2B FIBIN FIG4 FIGLA FJX1 FKBP1B FKBP3 FKBP7 FLAD1 FLOT2 FLT3 FLYWCH1 FMN2 FMO1 FN3KRP FNDC1 FNDC5 FNTB FOXA2 FOXB1 FOXD4 FOXE3 FOXI2
FOXJ1 FOXL1 FOXP2 FOXQ1 FOXRED2 FRG1 FRMD1 FRMD8 FRMPD1 FRMPD2 FSCN1 FSD1L FTH1 FTSJ1 FTSJ3 FUBP3 FUOM FUT1 FUT9 FXYD3 FXYD5 FZD10 FZD3 G2E3 G6PC3
GAA GABPB1 GABPB2 GABRG2 GADD45G GALK1 GALNT16 GALNT18 GALNT5 GALNT7 GALNT9 GALP GAN GANC GAR1 GAREM2 GARIN1A GARIN5A GARS1 GAS6 GAS7 GASK1A GASK1B GATA2 GATA5
GC GCC1 GCC2 GCKR GCLC GDAP2 GDF11 GDF2 GEM GEMIN2 GFAP GFI1B GFRA4 GGA2 GGA3 GGACT GGH GGT1 GGT5 GIT1 GK5 GLDN GLI1 GLI2 GLI4
GLIPR1 GLRX3 GLTPD2 GMDS GMNN GMPS GNA14 GNB1L GNG14 GNL3 GNPAT GNPDA2 GNRHR2 GOLGA2 GOLGA5 GON4L GON7 GOPC GP2 GPAT3 GPATCH1 GPATCH11 GPATCH4 GPC1 GPD1
GPD1L GPN1 GPR108 GPR158 GPR173 GPR176 GPR183 GPR22 GPR37 GPR37L1 GPR52 GPR63 GPRASP1 GPRASP2 GPRC5C GPRIN1 GPSM3 GPT GPX7 GRAMD2A GRAMD4 GRAP2 GREB1 GREB1L GRHL2
GRHPR GRIA1 GRIA2 GRIK3 GRIK5 GRIN2A GRIN3A GRIP1 GRIP2 GRK5 GRK7 GRM7 GRP GRPEL1 GRTP1 GSE1 GSKIP GSPT2 GSTCD GSTM3 GTF2H2C GTF2H3 GTF3A GTF3C1 GTF3C6
GTPBP2 GTSF1 GUCY1A1 GUCY1A2 GUCY2D GUF1 GUSB GZMM H2AW HAGH HAND1 HAO2 HAS2 HAT1 HAUS7 HAVCR1 HAVCR2 HCLS1 HCRT HDAC8 HECA HECTD3 HELLS HELQ HEMK1
HENMT1 HERC6 HEXIM1 HEXIM2 HEY2 HEYL HGF HHIPL1 HID1 HINT3 HIPK3 HIRIP3 HIVEP2 HK3 HLA-DOB HLF HMCES HMGA2 HMGN3 HMGXB3 HMX1 HMX2 HMX3 HNF1A HNF1B
HOMER2 HOXA4 HOXB2 HOXB4 HOXB5 HOXB6 HOXB8 HOXC13 HOXD3 HOXD4 HPGD HPS1 HPS5 HPSE2 HR HS1BP3 HS3ST3A1 HS3ST5 HS6ST2 HS6ST3 HSD11B1L HSD17B1 HSD17B7 HSF1 HSPA14
HSPB9 HSPBAP1 HTR3A HTRA3 HTT HYAL2 HYKK HYPK I3L9Z6_PIG I3LFU3_PIG I3LND9_PIG I3LQ36_PIG ICA1 ID1 ID4 IER3 IFFO1 IFFO2 IFI35 IFIT2 IFN-DELTA-5 IFNA1 IFNAR2 IFRD2 IFT22
IFT38 IFT57 IGDCC4 IGF2BP1 IGFALS IGFBP2 IGSF10 IGSF9 IGSF9B IHH IKBKB IKBKE IKBKG IL10RA IL15 IL17RC IL17RD IL18BP IL18R1 IL1RAPL2 IL21R IL22RA1 IL25 IL2RG IL33
IL34 ILF3 ILKAP IMMP2L IMP3 IMPA1 INF2 ING1 INHBA INIP INKA2 INO80E INPP4B INPP5D INS INSC INSYN2A INTS1 INTS11 INTS13 INTS2 INTS5 IPO4 IPO8 IQSEC3
IQUB IRAK1BP1 IRF1 IRF2BP1 IRGQ ISCA2 ISG20L2 ISM2 ISOC2 ISX ITFG2 ITGA11 ITGA2B ITGB1BP2 ITGB3 ITIH1 ITIH2 ITIH4 ITPKC ITPR3 IVL IYD IZUMO2 JADE1 JAG1
JAG2 JAK2 JAM2 JARID2 JMJD6 JMY JPH2 JPT1 K7GKB8_PIG K7GLM8_PIG K7GRN6_PIG KANK1 KASH5 KAT2A KATNB1 KAZALD1 KBTBD3 KBTBD7 KCNB1 KCNC2 KCNC4 KCND2 KCND3 KCNG1 KCNG2
KCNH2 KCNIP1 KCNIP3 KCNJ11 KCNJ2 KCNJ3 KCNK12 KCNK15 KCNK17 KCNMB1 KCNMB3 KCNN4 KCNU1 KCP KCTD10 KCTD11 KCTD17 KCTD6 KDM4C KDM6B KDM8 KHK KHNYN KIAA0408 KIAA0513
KIAA0586 KIAA0754 KIAA0930 KIAA1143 KIAA1958 KIAA2012 KIAA2013 KIF11 KIF14 KIF15 KIF1C KIF20B KIF24 KIF27 KIF2C KIF3B KIF3C KIFC3 KISS1 KLF1 KLF9 KLHDC2 KLHDC4 KLHDC7A KLHDC7B
KLHDC8A KLHDC9 KLHL1 KLHL14 KLHL20 KLHL29 KLHL32 KLHL33 KLHL35 KMT2B KMT5A KMT5B KNDC1 KPNA5 KPTN KRIT1 KRT10 KRT15 KRT18 KRT25 KRT72 KRT75 KRT8 KRT82 KRTCAP3
KSR1 KSR2 KY KYNU L1CAM L2HGDH L3MBTL2 L3MBTL3 LACTB2 LAMC3 LANCL1 LAPTM5 LARS2 LBP LCK LCMT2 LCN2 LCN6 LCOR LCP2 LDB3 LDLRAD1 LDLRAD2 LDLRAD3 LDLRAD4
LEMD2 LETM1 LETM2 LGALS1 LGI1 LGI3 LHFPL1 LHFPL7 LHX2 LHX6 LIF LIG4 LIMK1 LIMK2 LIMS2 LIN37 LIN52 LIN7A LIN7B LINGO1 LINS1 LIPM LIPT2 LLPH LMBR1L
LMLN LMNA LMO7 LMTK1 LMTK2 LMX1B LNX2 LOC100124654 LOC100151922 LOC100152206 LOC100152475 LOC100152712 LOC100152873 LOC100152878 LOC100153093 LOC100153094 LOC100153240 LOC100153719 LOC100153913 LOC100153925 LOC100154042 LOC100154323 LOC100154757 LOC100154959 LOC100154979
LOC100155138 LOC100155759 LOC100155823 LOC100156062 LOC100156119 LOC100156611 LOC100156664 LOC100156766 LOC100157391 LOC100157508 LOC100157785 LOC100157955 LOC100157987 LOC100158011 LOC100158167 LOC100302368 LOC100512174 LOC100512549 LOC100512873 LOC100512926 LOC100513259 LOC100513362 LOC100513800 LOC100513863 LOC100513868
LOC100514009 LOC100514860 LOC100514986 LOC100515166 LOC100515551 LOC100515784 LOC100515837 LOC100516039 LOC100516511 LOC100516631 LOC100517129 LOC100517649 LOC100517771 LOC100517900 LOC100518052 LOC100518301 LOC100518330 LOC100519177 LOC100519473 LOC100519710 LOC100520042 LOC100520329 LOC100520342 LOC100520401 LOC100520991
LOC100520992 LOC100521140 LOC100521877 LOC100522130 LOC100522263 LOC100523076 LOC100523079 LOC100523310 LOC100523624 LOC100523835 LOC100524156 LOC100524388 LOC100524508 LOC100524679 LOC100524737 LOC100524873 LOC100525318 LOC100525346 LOC100525471 LOC100525729 LOC100620277 LOC100620339 LOC100621521 LOC100622424 LOC100623999
LOC100624086 LOC100624109-2 LOC100624226 LOC100625810 LOC100626318 LOC100627167 LOC100736569 LOC100736607 LOC100736710 LOC100736743 LOC100737069 LOC100737113 LOC100737816 LOC100737912 LOC100737988 LOC100738739 LOC100739490 LOC100739499 LOC102164650 LOC102165149 LOC102166678 LOC102167001 LOC110255217 LOC110255232 LOC110255374
LOC110258087 LOC110258131 LOC110258323 LOC110258581 LOC110258722 LOC110259001 LOC110259006 LOC110259104 LOC110259265 LOC396787 LOC641352 LONRF1 LONRF2 LOX LOXL2 LOXL4 LPAR4 LPCAT1 LRIF1 LRIG3 LRP2 LRP8 LRRC15 LRRC2 LRRC24
LRRC32 LRRC3C LRRC4 LRRC45 LRRC49 LRRC63 LRRC73 LRRC8C LRRCC1 LRRFIP2 LRRK1 LRRN2 LRRTM3 LRSAM1 LRWD1 LSM11 LSM3 LSR LTBR LTV1 LY75 LYN LYPD4 LYPLA2 LYRM1
LYSMD4 LZTR1 LZTS1 MACO1 MACROH2A2 MAD2L1 MAD2L2 MAFF MAFK MAGEB18 MAGI1 MAGOHB MAIP1 MALT1 MAMDC4 MAML2 MAN2C1 MANBA MANSC4 MAP1A MAP2K5 MAP3K12 MAP3K13 MAP3K20 MAP3K8
MAP3K9 MAP6 MAP7D1 MAP7D3 MAPDA MAPK10 MAPK4 MARCHF8 MARVELD3 MAST2 MASTL MAT2B MATCAP2 MATN1 MATN2 MAU2 MBOAT7 MC3R MCAM MCCD1 MCM4 MCM9 MCRS1 MCU MCUR1
MDC1 MDFI MDGA1 MDGA2 MDK MECOM MED10 MED24 MED25 MED27 MED4 MED8 MEDAG MEGF11 MEGF8 MEIS3 MEOX1 MEOX2 MEPCE MERTK MESP1 MESP2 METAP1D METTL21A METTL22
METTL24 METTL25B METTL2A MFAP2 MFN2 MGAM2 MGARP MGAT2 MGAT3 MGAT5 MGAT5B MGME1 MGST3 MIB2 MICALL1 MICALL2 MICU3 MID1IP1 MID2 MIDEAS MIER1 MINDY3 MINDY4 MIR100 MIR105-2
MIR124A-2 MIR1285 MIR133B MIR146B MIR149 MIR152 MIR187 MIR206 MIR212 MIR218-1 MIR2411 MIR27A MIR30D MIR323 MIR324 MIR34A MIR484 MIR504 MIR505 MIR652 MIR9-1 MIR95 MIR98 MIR99B MIRLET7A-1
MIRLET7I MKRN2 MKS1 MLKL MLLT11 MLST8 MLX MME MMGT1 MMP14 MMP15 MMP23 MMP7 MMRN1 MMS22L MN1 MNMIP1 MNX1 MOB3C MOCS3 MON1A MORC3 MORN2 MOXD1 MPHOSPH8
MPI MPLKIP MPZL3 MR1 MRE11 MRM1 MRM3 MROH6 MRPL12 MRPL2 MRPL20 MRPL28 MRPL36 MRPS11 MRPS14 MRPS17 MRPS18B MRPS27 MRPS28 MRPS30 MRPS7 MRTFA MS4A12 MSANTD2 MSH2
MSH5 MSI1 MSMB MSR1 MSRB1 MSRB2 MSX1 MT1A MTAP MTCP1 MTERF1 MTERF2 MTFMT MTFR2 MTHFD1L MTM1 MTMR14 MTMR4 MTOR MTRR MX2 MYBBP1A MYCN MYD88 MYH14
MYL1 MYLIP MYO16 MYO18B MYO1B MYO1G MYPOP MYRIP MYT1L MZT1 N4BP3 NAA16 NAA38 NAAA NAALADL2 NAF1 NAGA NAGLU NAGPA NALF1 NALF2 NANOG NANOS1 NAPB NARS2
NBEAL2 NCALD NCAM2 NCAPD2 NCAPD3 NCCRP1 NCF1 NCKAP1L NCKAP5 NCKIPSD NCLN NDOR1 NDP NDRG2 NDUFA1 NDUFA10 NDUFA3 NDUFA5 NDUFAF6 NDUFB4 NDUFB5 NDUFS5 NECTIN2 NEDD4 NEDD8
NEDD9 NEIL1 NEK3 NEK5 NEK6 NEK8 NELFA NELFB NELL2 NEMP2 NENF NEU1 NEURL1B NEURL2 NEURL4 NEXMIF NEXN NFATC2IP NFRKB NFXL1 NFYA NGB NGDN NGFR NHERF1
NHLH2 NHSL2 NHSL3 NICOL1 NID2 NIM1K NIP7 NIPAL1 NIPAL4 NKAP NKG7 NKIRAS1 NKIRAS2 NKX2-1 NKX2-8 NKX3-1 NKX6-1 NLGN1 NLN NLRC3 NLRP7 NME2 NMRAL1 NMUR1 NOAZFP
NOB1 NOC4L NOL10 NOL4 NOL6 NOL8 NOLC1 NOP2 NOPCHAP1 NOS2 NOSTRIN NOX4 NPAS3 NPAT NPFF NPHP1 NPHP3 NPL NPLOC4 NPR2 NPRL3 NPSR1 NPTX2 NPTXR NPW
NPY2R NQO1 NR0B2 NR1I2 NR2C2AP NR3C1 NR5A2 NR6A1 NRAP NRARP NRCAM NRDE2 NRG3 NRG4 NRIP2 NRIP3 NRROS NRXN1 NRXN2 NSD1 NSMAF NSMCE4A NSRP1 NSUN3 NT5C
NT5E NT5M NTF4 NTM NTMT1 NTN4 NTN5 NTNG1 NTPCR NTRK2 NUB1 NUBP2 NUBPL NUDCD3 NUDT1 NUDT13 NUDT16 NUDT17 NUDT5 NUFIP1 NUP107 NUP35 NUP42 NUP54 NUP62
NUP93 NXT1 OAS1 OASL OAT OAZ2 OBI1 ODAD4 ODF2L OGDHL OGFOD3 OGG1 OIP5 OIT3 OLFML2B OLFML3 OLIG1 OMA1 ONECUT2 OPRK1 OPRM1 OR10S1 OR10Z1 OR4K17 OR4K2
OR51E1 OR51E2 OR6P1 OR6V1 ORAI1 ORAI2 ORC5 ORC6 OSBP2 OSBPL10 OSGEP OSGEPL1 OSGIN2 OSR1 OSR2 OTOS OTUD6B OTUD7B OTULINL OXNAD1 P2RX4 P2RX6 P2RY1 P2RY10 P2RY12
P2RY13 P2RY14 P3H3 P4HA2 P4HTM PAAF1 PABPN1L PACC1 PACS1 PACSIN1 PAFAH1B3 PAK1IP1 PAK3 PAK6 PALB2 PALMD PALS1 PANX1 PAQR3 PAQR4 PAQR6 PARD6B PARD6G PARP12 PARS2
PARVG PBDC1 PBK PCDH1 PCDH19 PCED1A PCGF1 PCGF3 PCGF5 PCGF6 PCID2 PCLO PCMT1 PCNP PCNX2 PCP4L1 PCSK1 PCSK4 PCSK6 PCSK9 PCYOX1L PDCD7 PDE12 PDE1B PDE4B
PDE7B PDE9A PDGFA PDIA2 PDIA5 PDIK1L PDK1 PDLIM3 PDP2 PDPN PDSS1 PDYN PDZD11 PDZD7 PDZRN3 PEAR1 PEBP4 PER2 PERM1 PEX12 PEX14 PEX3 PEX6 PFDN5 PFDN6
PFKFB1 PGAM2 PGAM5 PGAP6 PGLYRP1 PGM3 PHC1 PHF10 PHF13 PHF14 PHF23 PHKB PHKG2 PHLDA2 PHLDB2 PHLPP2 PHTF1 PHYHD1 PHYHIP PHYKPL PIANP PIAS3 PIAS4 PICK1 PIF1
PIGQ PIK3C2B PIK3R4 PIKFYVE PILRA PIM2 PIN1 PIP4K2C PIP4P2 PITX3 PJA1 PKD1 PKD2L1 PKDCC PKIA PKN3 PKNOX2 PKP1 PKP4 PLA1A PLA2G1B PLA2G3 PLA2G6 PLA2R1 PLAAT3
PLAG1 PLAUR PLB1 PLCD1 PLCD3 PLCE1 PLCG1 PLCG2 PLCH1 PLCH2 PLCL1 PLCXD3 PLD2 PLEK2 PLEKHA2 PLEKHA5 PLEKHG3 PLEKHG5 PLEKHH2 PLEKHS1 PLGRKT PLIN3 PLIN4 PLK1 PLK3
PLP1 PLPP2 PLPP5 PLPP6 PLPP7 PLPPR4 PLPPR5 PLS1 PLXDC1 PM20D1 PM20D2 PMEPA1 PML PMS1 PMS2 PNCK PNKP PNLIP PNO1 PNOC PNPLA4 PNPLA8 PNPO PNPT1 POFUT1
POFUT2 POGLUT3 POLD2 POLDIP2 POLE POLE3 POLG POLL POLR1A POLR1B POLR1E POLR1F POLR2H POLR2J POLR3B POLR3C POLR3E POMT1 POP4 POU2AF1 POU6F1 POU6F2 PPARA PPEF1 PPFIA2
PPID PPIH PPIL1 PPIP5K1 PPL PPM1E PPM1L PPM1M PPOX PPP1R12C PPP1R13L PPP1R21 PPP1R26 PPP1R35 PPP1R3B PPP1R3D PPP1R8 PPP1R9B PPP2R2C PPP2R5B PPP2R5D PPP3R1 PPP5C PPP6R2 PPRC1
PRAP1 PRDM1 PRDM10 PRDM12 PRDM15 PRDM5 PRDM6 PRDX4 PRF1 PRICKLE2 PRICKLE3 PRIM1 PRIM2 PRKAB1 PRKAG2 PRKAG3 PRKAR1B PRKCG PRKCH PRKCQ PRKD2 PRKDC PRKG1 PRKRA PRMT7
PRMT9 PRND PROCR PRPF3 PRPF31 PRPF40B PRPH PRPS2 PRPSAP1 PRR15 PRR19 PRR35 PRRC2B PRRT2 PRSS16 PRSS22 PRSS36 PRSS56 PSAT1 PSD PSMA2 PSMA5 PSMB9 PSMC2 PSMC6
PSMD14 PSMD9 PSMG4 PTCD2 PTCRA PTGES3 PTGFR PTGFRN PTGR2 PTH1R PTH2 PTH2R PTPN23 PTPN7 PTPRJ PTPRU PTRH1 PUS3 PUS7 PUS7L PUSL1 PWP2 PWWP3A PXDC1 PXDN
PYCR2 PYGB PYM1 PYROXD1 PYROXD2 QPCTL QRFP QRFPR QSOX1 R3HCC1L RAB11FIP4 RAB11FIP5 RAB19 RAB26 RAB29 RAB34 RAB38 RAB3B RAB3IP RAB4A RAB4B RABGAP1L RABGEF1 RABGGTA RABL6
RAC2 RACGAP1 RAD17 RAD18 RAD51AP1 RAD51B RAD52 RAD54B RAD54L2 RADIL RAF1 RAI2 RALGPS2 RAMAC RAMP1 RANBP17 RANGRF RAP1GAP RAP1GDS1 RAPGEF5 RARA RASA3 RASD1 RASGEF1A RASGRP1
RASL10A RASSF1 RASSF10 RBFA RBFOX2 RBM12B RBM15B RBM19 RBM23 RBM24 RBM27 RBM38 RBM41 RBM42 RBP1 RBPMS RBPMS2 RCAN2 RCC1L RCCD1 RCHY1 RCL1 RDH14 RECQL RECQL5
REEP1 REEP6 REG4 RELL1 REM1 RENBP REPS2 REV1 REXO1 RFC1 RFC4 RFC5 RFWD3 RFX5 RGP1 RGR RGS1 RGS10 RGS12 RGS6 RHBDD3 RHBDF1 RHBDF2 RHBDL1 RHCE
RHNO1 RHOBTB3 RHOU RHPN2 RILP RILPL2 RIMBP2 RIMKLA RIMKLB RIMS1 RINL RINT1 RIPK1 RIPK3 RIPK4 RIPOR1 RIPOR2 RIPPLY1 RITA1 RMC1 RMDN3 RMND1 RNASEH1 RNASEK RNF121
RNF123 RNF135 RNF141 RNF157 RNF182 RNF20 RNF214 RNF222 RNF5 RNF7 ROBO1 ROBO2 ROBO4 RP1L1 RPA1 RPAP1 RPAP3 RPL17-C18orf32 RPL22 RPL26L1 RPL27 RPL38 RPP25L RPRD1A RPS11
RPS19 RPS27A RPS27L RPTOR RPUSD1 RPUSD3 RRH RRM2 RRM2B RRN3 RRP1B RRP9 RRS1 RSRC1 RTCA RTF2 RTN4IP1 RTN4RL1 RTRAF RTTN RUFY3 RUFY4 RUMY1 RUNX1 RUVBL2
RWDD1 RWDD3 RXYLT1 S100A10 S100A12 S100A6 S100PBP S1PR3 SAE1 SAG SALL2 SAMD14 SAMD5 SARNP SASH3 SATB1 SBF1 SBNO2 SBSN SCAF1 SCAMP5 SCARA5 SCARF2 SCIN SCML2
SCN1B SCN3A SCN4A SCN5A SCN9A SCNM1 SCNN1A SCNN1D SCO2 SCRN1 SCRT1 SCUBE3 SCYL3 SDAD1 SDC3 SDCCAG8 SDF2L1 SDHD SDR39U1 SDSL SEC11C SEC13 SEC31B SEC61G SELENOK
SELENOM SELENOO SELENOS SELL SEMA3A SEMA3B SEMA3D SEMA3G SEMA4C SEMA4D SEMA4F SEMA4G SEMA6A SENP2 SEPHS1 SEPTIN9 SERAC1 SERINC2 SERPINA3-2 SERPINA5 SERPINB1 SERPINB7 SETD1A SETD1B SETD6
SETD9 SETDB1 SEZ6L2 SF3B6 SFI1 SFMBT1 SFRP5 SFSWAP SFT2D2 SFT2D3 SFTA2 SFXN5 SGCA SGCG SGCZ SGK3 SGPP2 SGSM2 SGSM3 SGTB SH2B1 SH2D7 SH3BGRL2 SH3BP5 SH3GL3
SH3GLB2 SH3KBP1 SH3TC2 SHARPIN SHE SHOX2 SHPRH SIGLEC5 SIM1 SIRAL2 SIRT1 SIRT5 SIRT7 SKA3 SKOR2 SLA-DMB SLC10A2 SLC12A9 SLC13A4 SLC15A2 SLC16A13 SLC16A7 SLC17A5 SLC18B1 SLC19A1
SLC19A2 SLC1A3 SLC1A5 SLC20A2 SLC22A15 SLC22A23 SLC22A3 SLC25A15 SLC25A21 SLC25A22 SLC25A24 SLC25A33 SLC25A34 SLC25A37 SLC25A40 SLC25A47 SLC25A53 SLC26A1 SLC26A5 SLC26A7 SLC27A3 SLC28A1 SLC28A2 SLC28A3 SLC29A3
SLC29A4 SLC2A11 SLC2A13 SLC2A4 SLC2A7 SLC30A3 SLC35A1 SLC35A3 SLC35D1 SLC35E2 SLC35E4 SLC35F1 SLC35F3 SLC35F6 SLC35H1 SLC36A1 SLC37A1 SLC38A10 SLC39A11 SLC3A1 SLC41A2 SLC45A1 SLC45A2 SLC45A3 SLC45A4
SLC47A2 SLC49A3 SLC4A1AP SLC4A7 SLC5A2 SLC5A6 SLC5A8 SLC5A9 SLC60A2 SLC66A1 SLC66A2 SLC67A2 SLC68A1 SLC6A4 SLC75A1 SLC7A1 SLC7A14 SLC8A3 SLC8B1 SLC9A2 SLC9A9 SLC9B2 SLC9D1 SLCO1A2 SLCO2A1
SLCO2B1 SLCO5A1 SLFNL1 SLIT3 SLITRK3 SLITRK5 SLU7 SLX4 SMAD6 SMAD7 SMARCD2 SMARCD3 SMARCE1 SMC2 SMC5 SMCP SMG5 SMG6 SMIM19 SMN1 SMPD1 SMPD2 SMPD3 SMPDL3A SMUG1
SMURF1 SMYD1 SMYD5 SNCA SNRNP35 SNRPA1 SNRPC SNRPD2 SNRPE SNTA1 SNUPN SNX10 SNX11 SNX20 SNX24 SNX25 SNX33 SOCS6 SOCS7 SOHLH1 SORBS3 SORCS2 SORCS3 SORD SOST
SOWAHB SOX11 SOX21 SOX9 SP6 SP7 SP9 SPACA4 SPAG16 SPAG5 SPAG8 SPATA13 SPATA17 SPATA18 SPATA20 SPATA3 SPATA6 SPC25 SPCS1 SPG21 SPHK1 SPHKAP SPICE1 SPINK4 SPP1
SPRED3 SPRTN SPRY3 SPSB3 SPTB SPTLC3 SRCIN1 SRGAP1 SRM SRRD SRSF12 ssc-miR-155-3p ssc-miR-19b ssc-miR-2366 ssc-miR-28-5p ssc-miR-365-3p ssc-miR-92a SSR4 SSRP1 SSTR1 SSU72 SSX2IP ST18 ST3GAL4 ST6GAL1
ST6GALNAC4 ST6GALNAC5 ST6GALNAC6 STAG3 STC1 STC2 STEAP1 STIM2 STK10 STK25 STK26 STK32A STK32C STK33 STK40 STOML2 STON2 STRA8 STRADA STRIP1 STRIP2 STS-2 STX12 STX1A STX4
STXBP5 STXBP6 STYX SUGCT SUGP2 SUGT1 SULF1 SUMF1 SUMF2 SUN1 SUSD1 SUSD3 SUSD4 SUV39H1 SV2A SVOP SYBU SYMPK SYN1 SYNC SYNDIG1 SYNDIG1L SYNE2 SYNE3 SYNGR3
SYNJ2 SYPL2 SYT13 SYT2 SYT9 SYTL5 TAB1 TACC2 TACO1 TAF10 TAF11 TAF12 TAF13 TAF1A TAF1B TAF3 TAF5 TAF6L TAF8 TAFA3 TAMALIN TANC1 TANGO2 TARBP2 TARS1
TATDN1 TATDN3 TAX1BP3 TBATA TBC1D10A TBC1D12 TBC1D14 TBC1D17 TBC1D20 TBC1D22A TBC1D22B TBC1D2B TBC1D30 TBC1D31 TBC1D32 TBC1D8 TBCCD1 TBCE TBK1 TBPL1 TBX15 TBX19 TBX4 TCAIM TCAP
TCEAL1 TCEAL4 TCERG1 TCF15 TCF21 TCF23 TCFL5 TCHHL1 TCHP TCTN2 TDP2 TDRD1 TDRKH TEAD3 TECPR2 TEFM TELO2 TENT5B TESK2 TESPA1 TEX14 TEX2 TEX9 TFCP2L1 TFEB
TFF2 TFIP11 TFPI TFPT TFR2 TGDS TGFA TGFB3 TGM3 TGS1 THAP3 THAP4 THAP6 THAP7 THAP9 THBS3 THEMIS2 THG1L THTPA THUMPD2 TIGAR TIMM10B TIMM22 TIMM29 TIMM8B
TINAGL1 TIPE3 TIPIN TJP2 TKT TLCD1 TLCD3B TLE3 TLK2 TLL1 TLL2 TLN2 TLNRD1 TLR8 TLR9 TMC3 TMCC1 TMCC2 TMED3 TMEM100 TMEM106A TMEM107 TMEM109 TMEM116 TMEM126B
TMEM129 TMEM130 TMEM131L TMEM139 TMEM140 TMEM145 TMEM150C TMEM151A TMEM151B TMEM154 TMEM158 TMEM160 TMEM168 TMEM170B TMEM176A TMEM178A TMEM184A TMEM200A TMEM201 TMEM208 TMEM213 TMEM229A TMEM229B TMEM234 TMEM237
TMEM239 TMEM242 TMEM255B TMEM26 TMEM266 TMEM37 TMEM42 TMEM44 TMEM52 TMEM54 TMEM62 TMEM63A TMEM63C TMEM65 TMEM8B TMEM98 TMOD2 TNFRSF17 TNFSF12 TNIP1 TNIP3 TNNI1 TNPO2 TNR TNS2
TNXB TOE1 TOMM20L TOMM40 TOPORS TOR2A TOR4A TOX TP53 TP53I13 TPPP3 TPRG1L TPT1 TRABD TRAF2 TRAF4 TRAF5 TRAF7 TRAFD1 TRAPPC11 TRAPPC12 TRAPPC13 TRAPPC14 TRAPPC2B TRDN
TREM1 TREX2 TRIB3 TRIM13 TRIM14 TRIM15 TRIM21 TRIM24 TRIM26 TRIM35 TRIM39 TRIM4 TRIM41 TRIM65 TRIM66 TRIM68 TRIO TRMO TRMT10C TRMT13 TRMT2B TRMT61B TRMT9B TRNT1 TRPM6
TRPV5 TSC2 TSPAN11 TSPAN13 TSPAN18 TSPAN6 TSPAN9 TSPO2 TSR2 TSR3 TSSK4 TSTD2 TSTD3 TTBK2 TTC21A TTC21B TTC23 TTC24 TTC27 TTC39A TTC39B TTC4 TTC5 TTC7A TTC8
TTC9 TTC9B TTF1 TTF2 TTL TTR TTYH2 TUB TUBA8 TUBB1 TUBB2B TUBE1 TUBGCP2 TUBGCP3 TUBGCP4 TUBGCP5 TUBGCP6 TUSC1 TXNDC17 TXNRD3 TYMS TYW1 TYW3 TYW5 UBA7
UBASH3B UBE2B UBE2G2 UBE2J2 UBE2QL1 UBE2V1 UBE3A UBN1 UBOX5 UBTD1 UBXN2A UBXN8 UCK1 UCP2 UCP3 UGGT2 ULK2 UNC13C UNC13D UNC45A UNC5D UNKL UPB1 UPF2 UPK2
